Gene list: PC(18:3(9Z,12Z,15Z)/22:0)
Species: Homo sapiens
Database: Harmonizome dataset HMDB Metabolites of Enzymes
Link: http://www.hmdb.ca/metabolites/HMDB08216
Set type: metabolite
Association: protein-metabolite associations by manual literature curation
Measurement: association by literature curation

Genes (77):
LYPLA1, PLA2G12A, PITPNM3, PLA2G5, PLA2G4D, ATP8B2, PLTP, PLA2G4E, LPCAT3, LRAT, PLSCR2, SGMS1, LYPLA2, PLSCR1, PLD3, PEBP4, PLSCR5, ATP11B, PLD2, PCYT1A, PLA2G4B, PLA2G15, PITPNA, PITPNB, PLB1,
LCAT, APOA5, PLA2G2F, ABCB4, PCYT1B, PITPNM1, LPCAT2, ATP9A, BDH1, LPCAT1, PLA2G2E, PLA2G2C, PLA2G6, ATP11A, PLCD3, ATP8B3, ATP10A, PLD6, PLD1, PNPLA6, ATP11C, ATP10B, PLA2G4F, PLA2G3, PTDSS1,
SGMS2, ARFGAP1, PCTP, CEPT1, PITPNM2, PLA2G1B, ATP8B1, PLA2G10, SCGB1A1, ATP8A2, CLC, PLSCR4, CHPT1, PEBP1, MOGAT2, ATP10D, ATP8A1, PLD4, PLA2G2A, PEMT, CHKA, PLA2G4C, PLA2G2D, PLA2G12B, PLSCR3,
PLA2G4A, ATP8B4
